Organism: Caenorhabditis elegans
Source: WormEnrichr library GO Molecular Function GeneRIF Predicted zscore
Set type: genes predicted for the term from their co-expression with genes already linked to it

Genes (200):
aat-5, abts-3, acy-2, aexr-3, amt-3, apt-9, arcp-1, arrd-17, avr-14, C03H5.6, C26D10.6, C34B4.3, cab-1, cah-2, cah-6, cal-4, cdka-1, cest-19, cha-1, cho-1, ckr-1, ckr-2, clh-2, clip-1, cmk-1,
cpna-4, cpna-5, daf-37, dgk-1, dgk-3, dgk-5, DH11.5, dmsr-1, dmsr-5, dmsr-8, dop-1, dop-2, dop-3, dop-5, drn-1, dyn-1, eat-4, egl-2, egl-21, egl-36, egl-47, exp-2, F10E7.9, F19C6.3, F20A1.4,
F20D6.8, F21D12.3, F25E5.16, F28E10.1, F32B5.7, F54C9.7, F54G2.1, fbxa-152, flp-1, flp-18, flp-9, frm-8, frpr-18, frpr-9, gar-1, gar-2, gbb-1, gbb-2, glb-23, glb-24, glb-25, glc-3, glr-5, gnrr-4, gpa-3,
gpa-7, gpcp-1, H01G02.3, H10E21.5, ida-1, ilcr-1, jip-1, jnk-1, K02F2.5, K09E4.4, kcnl-1, kcnl-2, kcnl-3, kin-1, kvs-1, kvs-3, lev-10, lgc-39, lgc-41, lgc-46, lgc-56, lgc-57, lgc-58, lge-1, lite-1,
madd-4, marc-5, mec-1, mec-18, mfsd-6, mgl-2, mgl-3, mpz-1, nanp-1, nca-2, ncx-4, nep-11, nep-21, nep-26, nlp-13, nlp-14, nlp-18, nlp-8, npr-10, npr-16, npr-18, npr-2, npr-27, npr-29, npr-3,
npr-43, npr-7, nrsn-1, nrx-1, nssp-70, pde-1, pde-3, pde-4, pdf-1, pdfr-1, pghm-1, pitp-1, plc-1, pll-1, prhg-1, ptl-1, qui-1, rab-3, rbf-1, rga-6, rgs-6, rimb-1, rpy-1, sbt-1, scd-2,
seb-3, shl-1, sipa-1, slo-2, snn-1, snt-1, snt-3, snt-4, srsy-2, ssr-2, sue-1, sul-2, syd-1, T07F12.4, T12A7.2, T28D6.5, tag-180, tbc-16, tbc-8, tom-1, trk-1, trp-2, twk-17, twk-2, twk-43,
tyra-3, ubc-17, ubc-21, unc-1, unc-10, unc-103, unc-104, unc-13, unc-17, unc-18, unc-2, unc-25, unc-41, unc-58, unc-7, unc-77, unc-79, unc-80, unc-9, VM106R.1, W05H12.1, ZC581.9, zig-5, ZK265.7, ZK721.3

Set: G-protein coupled amine receptor activity (GO:0008227)
